Organism: Mus musculus
Source: MSigDB 2026.2.Mm, GO biological process

Members (11):
- Il12rb2 (interleukin 12 receptor, beta 2)
- Tyk2 (tyrosine kinase 2)
- Stat5b (signal transducer and activator of transcription 5B)
- Il18 (interleukin 18)
- Il12b (interleukin 12b)
- Cd244a (CD244 molecule A)
- Il15 (interleukin 15)
- Il23a (interleukin 23, alpha subunit p19)
- Il12a (interleukin 12a)
- Jak2 (Janus kinase 2)
- Il12rb1 (interleukin 12 receptor, beta 1)

Set: GOBP_POSITIVE_REGULATION_OF_NATURAL_KILLER_CELL_PROLIFERATION
positive regulation of natural killer cell proliferation
Exact source: GO:0032819
